GOBP_NEGATIVE_REGULATION_OF_GOLGI_TO_PLASMA_MEMBRANE_PROTEIN_TRANSPORT
Homo sapiens, MSigDB 2026.2.Hs, GO biological process

negative regulation of Golgi to plasma membrane protein transport

Exact source: GO:0042997

Members (7):
LYPLA1, RSC1A1, ALDH7A1, PKDCC, CSK, ANXA13, LYPLAL1
